Gene set: cation binding
Species: Homo sapiens
Database: Harmonizome dataset GO Molecular Function Annotations 2025
Description: Interacting selectively and non-covalently with cations, charged atoms or groups of atoms with a net positive charge. (Gene Ontology, GO_0043169)
Link: http://amigo.geneontology.org/amigo/term/GO:0043169
Set type: molecular function
Association: gene-molecular function associations from curated gene annotations
Measurement: association by literature curation

Genes (96):
ABCA1, ACHE, ACSS2, ACVR1C, AK8, ANXA13, APEX1, APOA2, APOA4, APOA5, APOC1, APRT, CETP, CFAP45, CHMP2A, CHRFAM7A, CHRM3, CHRNA1, CHRNA3, CHRNA4, CHRNB1, CHRNB2, CISD3, CPSF3, CSGALNACT1,
CSRP1, DPM1, ESYT1, ESYT2, ESYT3, F9, FBP1, GLDC, GPR119, HMGCL, HMGCLL1, HSPE1, IGFBP3, JCHAIN, LMAN1, MBLAC1, MPPED2, MT1A, MT1B, MT1E, MT1F, MT1G, MT1H, MT1HL1, MT1M,
MT1X, MT2A, MT3, MT4, NF1, NOAZFP, NPR2, NUDT22, PAPOLG, PARN, PCTP, PCYT1A, PCYT1B, PIR, PITPNA, PITPNB, PITPNM1, PITPNM2, PLOD3, PLTP, PM20D1, POSTN, PRKAG1, PRKAG2, PRKAG3,
PYGL, RAG1, RASGRP1, RNF103-CHMP3, RPE, RPE65, RPEL1, RTN4, SATL1, SCARB2, SERPINA5, SESTD1, SLC38A1, SLC39A4, SLC48A1, SNN, TESMIN, TREX1, TRIM27, VDAC1, VDAC2
